Organism: Schizosaccharomyces pombe
Source: Gene Ontology annotations
Aspect: biological process
Evidence codes: IEA electronic annotation

Genes annotated directly (1):
- nic1 (plasma membrane NiCoT heavy metal ion transmembrane transporter Nic1): involved in, IEA

GO term: nickel cation transmembrane transport
The directed movement of nickel (Ni) cations across a membrane by means of some agent such as a transporter or pore.
Identifier: GO:0035444
Synonyms: nickel cation membrane transport
Parent terms: is a nickel cation transport; is a monoatomic cation transmembrane transport
Child terms with annotated genes: nickel cation import across plasma membrane (1)
